# Abnormal Circulating Chemokine Level MP:0010209

Organism: Mus musculus
Source: Enrichr library MGI Mammalian Phenotype Level 4 2024
Set type: genes associated with a phenotype
Resource: http://www.informatics.jax.org/

Genes (27):
Cybb, Smpdl3b, Pip4k2c, Mpl, Zc3h12a, Pglyrp2, Trim8, Slc6a14, Tnf, Cxcl5, Ptpn6, Snx8, Ackr4, Zfpm1, Selenok, Cd44, Nlrp3, Ifngr1, Gpr21, Il18bp, Asah1, Lyn, Timd4, Rubcn, Ccr1,
Ackr1, Usp20
